Organism: Homo sapiens
Source: Rat Genome Database disease ontology annotations
Evidence codes: EXP inferred from experiment; IAGP association of genotype and phenotype

Genes annotated directly (5):
- AMER1 (APC membrane recruitment protein 1): IAGP from ClinVar PMID:26242992
- ATP2B3 (ATPase plasma membrane Ca2+ transporting 3): EXP from CTD; IAGP from ClinVar; IAGP from OMIM; 3 more
- NHSL2 (NHS like 2): IAGP from ClinVar PMID:26242992
- PHKA1 (phosphorylase kinase regulatory subunit alpha 1): IAGP from ClinVar PMID:26242992
- RTL9 (retrotransposon Gag like 9): IAGP from ClinVar PMID:26242992

Disease: X-linked spinocerebellar ataxia 1
An X-linked cerebellar ataxia characterized by hypotonia at birth, delayed motor development, gait ataxia, difficulty standing, dysarthria, and slow eye movements that has material basis in hemizygous mutation in the ATP2B3 gene on chromosome Xq28.
Identifier: DOID:0111829
Synonyms: ATP2B3-RELATED DISORDER; Olivopontocerebellar Atrophy, X-Linked; OPCAX; OPCA, X-Linked; SCAX1; X-linked progressive cerebellar ataxia
Parent terms: is a X-linked recessive disease; is a X-linked cerebellar ataxia; is a olivopontocerebellar atrophy; is a Spinocerebellar Ataxias
